# COLO-741

Organism: Homo sapiens
Source: Harmonizome dataset COSMIC Cell Line Gene Mutation Profiles
Set type: cell line
Association: gene-cell line associations by mutation of gene in cell line
Measurement: gene mutation by data aggregation

disease: carcinoma, colon (Cell Line Ontology, CLO_0002558)

Genes (504):
CRISP3, BLZF1, ADGRL2, SFTPA1, LIPN, SLC26A5, THOP1, IFI44L, C8B, CPN2, ZHX2, TAF1L, ATP2A3, LIN28A, ALDH9A1, PRKAR1A, MAGEB4, DPM1, RIPK1, TATDN2, ARHGAP20, CEP57, TRERF1, NPLOC4, SERPINI2,
SLIT1, MYLK4, PHACTR2, MYH4, HCFC2, AP1M1, GABRB3, BCL6, SPEN, KLC4, SCAND3, DAPK1, ERCC6L, DNAJC11, H1-1, SEMA4F, HEPH, IRX6, PLA2G4E, VCX3B, FILIP1L, SPOCK1, RAPGEF5, DSEL, TBC1D1,
TBL2, CCDC125, RAG2, SLC5A5, MPL, DYTN, IQSEC2, HCN3, FMN2, SYT9, RBMS3, HELZ2, NETO1, GEMIN5, MYO7A, SEMA4B, PHRF1, GLCCI1, DNAH11, NUF2, DKK4, E2F1, OR10G8, BRCA2, NUMA1,
OLFML2B, PZP, FKBP10, SEC16A, ARHGAP25, AGT, OR51F1, MORC1, TCEAL3, MUC12, CSAG4, CC2D2B, TMCO2, VAV3, PLOD2, TCF4, CYB5R2, OR2T33, ODF2, PRDM4, KIAA1671, RBM39, RAB3A, STK17B, GPRC6A,
DYNC1I1, APOB, MRPS27, ZNF45, CHST9, LRBA, CAMSAP3, STAB2, DMBT1, SLC7A14, FOLH1, WSCD1, UGT2B10, CCNY, NFATC1, ADGRE3, ARHGEF5, ZNF519, MUC17, BSN, OR8D2, CPSF1, CLPX, NBEA, IGSF9,
PTPRT, OR52B4, RNF148, SLC17A8, ABCA1, NPSR1, TFRC, LRP10, CENPW, RNF113A, LRFN4, MICALL2, MDM2, CERS1, CMKLR1, SMARCE1, ZNF641, CYP2A7P1, GPATCH2, MAVS, ZNF19, PRELP, ILDR1, KCND2, SPEG,
DTX4, ADCY10, PTPN14, CACNA1I, GALNT9, PLCB4, SLC12A9, WNT2B, OR1N2, MTF1, C1S, TPO, SEMG1, COL11A1, PHF12, AFM, MRPL3, CNOT10, NARS2, CDH7, PUS7L, PPL, SLC7A13, SSR3, CYFIP2,
TNPO3, IL22, DNMBP, PIK3C2G, AUH, PPP1R13L, TNFSF8, FAM171B, OTOL1, LOXHD1, RERGL, OR10A6, TMEM62, RBFOX1, IGF2BP1, KANK4, FRMPD2, GLYATL3, MME, KCNU1, CHST11, HOMER2, INO80, LDLRAP1, CDKL5,
STAB1, VN2R1P, TBR1, TMEM71, GSTCD, CUX1, MYH10, GUCY1A2, PCDH11X, PCNX2, RAB27B, GGA2, MAP3K5, ZNF679, LAT, LRRK2, NLRP1, LDHB, UNC13C, SORCS2, EPPK1, MUC4, KATNIP, ACTG2, C3,
AHNAK2, TGFBR2, DNAH14, AGO3, ANKRD18B, MUC16, CFH, ERBB4, VCAM1, SIK2, ITIH2, TMX4, TP53, ZNF214, ZNF334, WDR64, SOX7, MAP1A, VIL1, CEP192, SLCO1B7, ZNF324, FBXW12, LRP1B, IFT70B,
FOXR2, FNDC3A, KIF13A, CPE, MCM6, TAP2, ZC3H11A, TYSND1, MAGEC1, MUC3A, MLC1, PCSK2, BTBD19, NINL, OR52E8, TKTL1, DCHS2, IMPG2, LIMS1, MED13L, OR6A2, MYO18B, CD163L1, SMG5, DGKB,
PRSS38, PRSS58, DNAH3, UROC1, ARHGAP21, CFAP70, ALMS1, GPC3, PLCB3, CR1L, TSC22D1, RBFA, FRAS1, LINGO4, CERS3, MATN2, COL4A6, HRNR, CD36, ZSWIM2, SPATA31F2P, ADGRL3, RALGAPA2, MROH2B, KCNB2,
NEK11, LRP6, BTBD8, RASGRP1, WHAMM, CD300LG, ZNF704, CTAGE9, SLC25A40, HYDIN, MTTP, CACNA1C, HSPA13, TFCP2L1, MYT1, HGF, PKHD1L1, MARCO, WDR81, FNBP4, GNE, SDK1, BRAF, NCOA3, KIAA0586,
ANO2, TRPC6, SEPSECS, NAPSB, MPP7, GUCY2F, RIOK3, SLC38A4, ITGBL1, TGM5, ACVR1B, ZNF667, ABCF2, FBN3, SLC25A3, DOK7, NPNT, DCDC2C, OR5H15, FADS1, NEB, SERINC3, TRIM41, ELN, ZNF208,
USP7, IL17A, MYCBP2, CRB1, TEAD2, OSGIN2, OR1N1, CAPNS2, GADL1, GYPA, EEF1G, MUSK, BMP2K, PSMB9, KLHL31, FSD2, TAF9B, MUC3B, PRKCB, OR2M4, GRIK4, ALAD, HSPG2, ADGRE4P, FBXO15,
LRRC8D, TAGAP, DEAF1, SND1, TBL1X, MACROD2, DDX60L, SNX9, LGALS8, TRIML1, PRTG, ZNF91, OR8K5, MAP3K10, UST, USP38, SLC6A3, AFG2A, ZNF169, MAGI1, DNAH17, SYNE2, SPATA13, HECW2, LCE2D,
ADGRF5, DSC2, PRDM16, SLC6A13, CKAP5, DUSP12, DEGS1, TRPM2, VN1R1, ESF1, FOXA2, GCN1, NLRC5, CD248, TRIM29, SPECC1, SYTL4, FLNC, TTN, N4BP2, GUCY2C, ATP6V1C2, PIK3AP1, OR10J1, CCDC121,
TUBB1, CTNND2, EGFR, EIPR1, EMID1, OOSP2, SLC25A42, ERCC1, FMO1, FGF16, MAGI2, MAGEE2, OR9Q2, MTX1, MARF1, TUBA8, PCDHB15, AGO1, TMEM270, PCDHA11, DNAH9, CACNA1E, PDE4DIP, ABCA8, SASS6,
HPCAL4, ACSM2B, ABCB7, MACF1, GPHB5, RETNLB, MON2, TMCO5A, MTPAP, ADAM18, CENATAC, OR6K3, CCDC175, GOLGA3, NAA11, SHARPIN, NME8, SYN3, ACTR8, ERAL1, ETV3, FGG, LAMC3, SYCP2L, SHANK1,
RHOH, SLC24A3, PRB1, PCLO, SNTG2, USH2A, ASXL3, ZNF618, CIZ1, SIPA1L1, GCLC, TTBK2, ACAD10, KRT4, YME1L1, DSP, CDK5RAP2, OR5F1, LMNB1, KMT2A, MKX, THSD4, LRRC4C, GOLGA2, KMT2E,
CER1, PKIA, CACNA2D4, NXPE2
